Organism: Homo sapiens
Source: Harmonizome dataset COMPARTMENTS Text-mining Protein Localization Evidence Scores
Set type: cellular component
Association: protein-cellular component associations from automated text-mining of biomedical literature
Measurement: association by text-mining

Genes (7):
OPRD1, OPRK1, OPRM1, ADORA2A, RHO, LYZ, CXCR4

Gene set: g-protein coupled receptor homodimeric complex
A protein complex that contains two G-protein coupled receptors (GPCRs) of the same subtype. Formation of a GPCR homodimer may be important for the transport of newly formed receptors to the cell surface, and the function of the receptor. (Gene Ontology, GO_0038038)
